# Respiratory System Inflammation MP:0002405

Organism: Mus musculus
Source: Enrichr library MGI Mammalian Phenotype Level 4 2024
Set type: genes associated with a phenotype
Resource: http://www.informatics.jax.org/

Genes (17):
- Ak7 (adenylate kinase 7)
- Cd300lf (CD300 molecule like family member F)
- Crlf2 (cytokine receptor-like factor 2)
- Cysltr1 (cysteinyl leukotriene receptor 1)
- Foxa2 (forkhead box A2)
- Foxp3 (forkhead box P3)
- Havcr1 (hepatitis A virus cellular receptor 1)
- Il4ra (interleukin 4 receptor, alpha)
- Itgb6 (integrin beta 6)
- Ltc4s (leukotriene C4 synthase)
- Mecom (MDS1 and EVI1 complex locus)
- Muc5b (mucin 5, subtype B, tracheobronchial)
- Prg2 (proteoglycan 2, bone marrow)
- Ptgdr (prostaglandin D receptor)
- Serpine1 (serine (or cysteine) peptidase inhibitor, clade E, member 1)
- Tbx21 (T-box 21)
- Tslp (thymic stromal lymphopoietin)
